Organism: Schizosaccharomyces pombe
Source: PomBase single-locus phenotype annotations

Genes whose perturbation gives this phenotype (2):
- mfr1 (ubiquitin ligase Mfr1): mfr1delta (deletion, Western blot assay) PMID:21389117
- ssm4 (dynactin microtubule-binding subunit, p150-Glued Ssm4): ssm4delta (deletion, microscopy) PMID:15509865

Phenotype: normal duration of meiosis I
A cellular process phenotype in which the duration of the first meiotic nuclear division is normal (i.e. indistinguishable from wild type).
Identifier: FYPO:0005383
Synonyms: normal duration of first meiotic nuclear division
Parent terms: is a normal meiotic cell cycle process
